endodermal cell fate specification
Caenorhabditis elegans, Gene Ontology annotations

The cell fate determination process that results in a cell becoming capable of differentiating autonomously into an endoderm cell in an environment that is neutral with respect to the developmental pathway; upon specification, the cell fate can be reversed.

Identifier: GO:0001714
Synonyms: endoderm cell fate specification
Parent terms: is a cell fate specification; part of endodermal cell fate commitment
Aspect: biological process
Evidence codes: IDA direct assay; IGI genetic interaction; IMP mutant phenotype

Genes annotated directly (17):
- mom-1 (Protein-serine O-palmitoleoyltransferase porcupine): involved in, IMP PMID:9288749; IMP PMID:9288750
- apr-1 (Adenomatous polyposis coli protein;Adenomatous polyposis coli protein-related protein 1): involved in, IGI with mom-2 PMID:9288750; IGI with mom-5 PMID:9288750; IMP PMID:9288750
- med-2 (GATA-type domain-containing protein): involved in, IGI with med-1 PMID:16977337; IGI with skn-1 PMID:16977337
- mig-14 (Protein wntless homolog): involved in, IMP PMID:9288749
- lit-1 (Serine/threonine kinase NLK): involved in, IMP PMID:10391246
- tap-1 (TGF-beta-activated kinase 1 and MAP3K7-binding protein 1): involved in, IGI with tap-1 PMID:10391246
- mom-5 (Protein mom-5): involved in, IGI with apr-1 PMID:9288750; IMP PMID:9288750
- src-1 (Tyrosine protein-kinase src-1): involved in, IGI with dsh-2, mig-5 PMID:15572126; IGI with mig-5 PMID:15572126; IGI with end-3 PMID:15979606
- wrm-1 (Armadillo repeat-containing protein wrm-1): involved in, IMP PMID:9288750
- end-1 (GATA-type domain-containing protein): involved in, IGI with end-3 PMID:15979606; IGI with mom-2 PMID:15979606; IGI with skn-1 PMID:15979606; IDA PMID:9869634
- mig-5 (Segment polarity protein dishevelled homolog mig-5): involved in, IGI with dsh-2, src-1 PMID:12110172; IGI with dsh-2, src-1 PMID:15572126; IGI with src-1 PMID:15572126
- skn-1 (BZIP domain-containing protein;Protein skinhead-1): involved in, IGI with end-1 PMID:15979606; IGI with end-3 PMID:15979606; IMP PMID:25819561
- med-1 (GATA-type domain-containing protein): involved in, IGI with end-3 PMID:16977337; IGI with med-2 PMID:16977337; IGI with skn-1 PMID:16977337
- mom-4 (Mitogen-activated protein kinase kinase kinase mom-4): involved in, IMP PMID:10391246
- dsh-2 (DiSHevelled related): involved in, IGI with mes-1, mig-5 PMID:12110172; IGI with mig-5, src-1 PMID:12110172; IGI with mig-5, src-1 PMID:15572126
- mom-2 (Protein mom-2): involved in, IGI with end-1 PMID:15979606; IGI with end-3 PMID:15979606; IMP PMID:9288749; IGI with apr-1 PMID:9288750; 1 more
- end-3 (GATA-type domain-containing protein): involved in, IGI with end-1 PMID:15979606; IGI with mom-2 PMID:15979606; IGI with skn-1 PMID:15979606; IGI with src-1 PMID:15979606; 2 more
